Organism: Homo sapiens
Source: miEAA, NPInter mature

microRNAs (13):
- hsa-miR-4269
- hsa-miR-330-3p
- hsa-miR-627-5p
- hsa-miR-374a-3p
- hsa-miR-298
- hsa-miR-499a-3p
- hsa-miR-593-3p
- hsa-miR-29b-1-5p
- hsa-miR-1229-3p
- hsa-miR-27b-3p
- hsa-miR-374b-3p
- hsa-miR-4273
- hsa-miR-4277

microRNA set: CYP3A4
